Compound: ACID BLUE 25
Species: Homo sapiens
Database: Probes & Drugs

Targets (11):
- ENTPD2 (ectonucleoside triphosphate diphosphohydrolase 2): biochemical pActivity 4.45
- CDK2 (cyclin dependent kinase 2): biochemical pActivity 5.26
- P2RY1 (purinergic receptor P2Y1): cellular pActivity 4.75
- NT5E (5'-nucleotidase ecto): cellular pActivity 4.82
- P2RY2 (purinergic receptor P2Y2): cellular pActivity 4.96
- P2RY12 (purinergic receptor P2Y12): biochemical pActivity 5.01; cellular pActivity 5.51
- ENTPD3 (ectonucleoside triphosphate diphosphohydrolase 3): biochemical pActivity 4.84
- P2RY4 (pyrimidinergic receptor P2Y4): cellular pActivity 5.15
- P2RY6 (pyrimidinergic receptor P2Y6): cellular pActivity 4.81
- P2RX2 (purinergic receptor P2X 2): biochemical pActivity 6.0
- ENTPD1 (ectonucleoside triphosphate diphosphohydrolase 1): biochemical pActivity 4.31
